Pathway: Pyrimidine Metabolism
Species: Homo sapiens
Database: PathWhiz, Enrichment Map gene sets
Identifier: PW000160

Genes (23):
DPYS, GDA, UPB1, RRM2B, CMPK2, TYMP, TYMS, DUT, UCKL1, RRM2, DCTD, CTPS1, ITPA, NME6, CAD, CDA, NT5C2, DPYD, AK3, DHODH, CANT1, UPP2, TK1
